GO term: ripoptosome
Species: Canis lupus familiaris
Database: Gene Ontology annotations
Description: A protein complex whose core components are the receptor-interacting serine/threonine-protein kinases RIPK1 and RIPK3 (also called RIP1 and RIP3). Formation of the ripoptosome can induce an extrinsic apoptotic signaling pathway or a necroptotic signaling pathway. The composition of this protein complex may depend on several factors including nature of the signal, cell type and more.
Identifier: GO:0097342
Parent terms: is a catalytic complex; part of cytosol
Aspect: cellular component
Evidence codes: IEA electronic annotation

Genes annotated directly: part of, IEA (4):
- FADD (Fas associated via death domain)
- RIPK1 (receptor interacting serine/threonine kinase 1)
- CFLAR (CASP8 and FADD like apoptosis regulator)
- CASP10 (caspase 10)
